# neuron fate determination

Organism: Caenorhabditis elegans
Source: Gene Ontology annotations
Aspect: biological process
Evidence codes: IMP mutant phenotype

The process in which a cell becomes capable of differentiating autonomously into a neuron regardless of its environment; upon determination, the cell fate cannot be reversed.

Genes annotated directly (5):
- dmd-3 (Doublesex- and mab-3-related transcription factor dmd-3): involved in, IMP PMID:22069471; IMP PMID:28065609
- egl-13 (HMG box domain-containing protein;Transcription factor egl-13): involved in, IMP PMID:23946438
- mab-23 (DM domain-containing protein mab-23): involved in, IMP PMID:22069471
- ast-1 (Transcription factor ast-1): involved in, IMP PMID:22069471
- ztf-11 (Zinc finger protein ztf-11): involved in, IMP PMID:31386623

Identifier: GO:0048664
Parent terms: is a cell fate determination; part of neuron fate commitment
